# cholesterol binding (GO:0015485)

Organism: Danio rerio
Source: FishEnrichr library GO Molecular Function 2018
Set type: genes annotated to a Gene Ontology molecular function

Genes (27):
- osbpl2b (oxysterol binding protein-like 2b)
- apoeb (apolipoprotein Eb)
- apoa4a (apolipoprotein A4 a)
- si:dkey-7f3
- prom1b (prominin 1 b)
- erlin2 (ER lipid raft associated 2)
- osbpl1a (oxysterol binding protein-like 1A)
- erlin1 (ER lipid raft associated 1)
- prom1a (prominin 1a)
- osbpl7 (oxysterol binding protein-like 7)
- LOC100334085
- prom2 (prominin 2)
- osbpl3b (oxysterol binding protein-like 3b)
- osbp2a (oxysterol binding protein 2a)
- osbpl10b (oxysterol binding protein-like 10b)
- stard3 (StAR related lipid transfer domain containing 3)
- apoa1b (apolipoprotein A1b)
- LOC100331149 (oxysterol-binding protein-related protein 1)
- osbpl5 (oxysterol binding protein-like 5)
- apoa1a (apolipoprotein A1a)
- apoa4b
- osbpl6 (oxysterol binding protein-like 6)
- osbpl3a (oxysterol binding protein-like 3a)
- zgc:162608 (zgc:162608)
- osbpl2a (oxysterol binding protein-like 2a)
- si:ch211-106a19
- apoea (apolipoprotein Ea)
